cGMP-dependent protein kinase activity
Sus scrofa, Gene Ontology annotations

cGMP dependent catalysis of the reaction: ATP + a protein = ADP + a phosphoprotein.

Identifier: GO:0004692
Parent terms: is a cyclic nucleotide-dependent protein kinase activity
Aspect: molecular function
Evidence codes: IEA electronic annotation

Genes annotated directly (2):
- PRKG1 (protein kinase cGMP-dependent 1): enables, IEA
- PRKG2 (protein kinase cGMP-dependent 2): enables, IEA
